# regulation of neural precursor cell proliferation

Organism: Canis lupus familiaris
Source: Gene Ontology annotations
Aspect: biological process
Evidence codes: IEA electronic annotation

Any process that modulates the frequency, rate or extent of neural precursor cell proliferation.

Genes annotated directly (2):
- SIX3 (SIX homeobox 3): involved in, IEA
- TRIM71 (tripartite motif containing 71): involved in, IEA

Further genes annotated to more specific terms (25):
WNT5A, HAPLN2, LRRK2, LHX2, APPL2, KDM1A, SMARCD3, PROX1, FZD3, DLL4, VCAN, CTNNB1, DCT, FZD9, HAPLN1, TAFA1, CNTFR, HAPLN4, RASSF10, TOX, NCAN, BCAN, NR2E1, DISC1, ACAN

Identifier: GO:2000177
Parent terms: is a regulation of cell population proliferation
Regulates: regulates neural precursor cell proliferation
Child terms with annotated genes: regulation of oligodendrocyte progenitor proliferation (1); regulation of neuroblast proliferation (16); regulation of cell proliferation in midbrain (1); negative regulation of neural precursor cell proliferation (3); positive regulation of neural precursor cell proliferation (20)
